# V6R.pppp

Organism: Caenorhabditis elegans
Source: WormBase anatomy annotations

post-embryonic cell of pedigree V6R.pppp

Genes expressed here (2):
- egl-5 (Homeobox protein egl-5): WBPaper00003426; WBPaper00005923
- lin-42 (PAS domain-containing protein;Period protein homolog lin-42): WBPaper00003729

Identifier: WBbt:0007553
Parent terms: is a post-embryonic cell
